Organism: Saccharomyces cerevisiae S288C
Source: Alliance of Genome Resources disease annotations
Evidence codes: IEA electronic annotation

Associated genes (14):
- CAK1 (cyclin-dependent protein kinase-activating kinase CAK1): marker via orthology, IEA based on CDK4 (Hsa)
- CDC28 (cyclin-dependent serine/threonine-protein kinase CDC28): marker via orthology, IEA based on CDK2 (Hsa)
- EST2 (telomerase reverse transcriptase): marker via orthology, IEA based on TERT (Hsa)
- FUS3 (mitogen-activated serine/threonine-protein kinase FUS3): implicated via orthology, IEA based on MAPK3 (Hsa)
- HNT2 (bis(5'-adenosyl)-triphosphatase): marker via orthology, IEA based on FHIT (Hsa)
- KSS1 (mitogen-activated serine/threonine-protein kinase KSS1): implicated via orthology, IEA based on MAPK3 (Hsa)
- MRK1 (putative serine/threonine protein kinase MRK1): implicated via orthology, IEA based on GSK3B (Hsa)
- MSH2 (mismatch repair ATPase MSH2): marker via orthology, IEA based on MSH2 (Hsa)
- OGG1 (8-oxoguanine glycosylase OGG1): implicated via orthology, IEA based on OGG1 (Hsa)
- PHB1 (prohibitin subunit PHB1): marker via orthology, IEA based on PHB1 (Hsa)
- RAD3 (TFIIH/NER complex ATP-dependent 5'-3' DNA helicase subunit RAD3): implicated via orthology, IEA based on ERCC2 (Hsa)
- RIM11 (serine/threonine protein kinase RIM11): implicated via orthology, IEA based on GSK3B (Hsa)
- RPD3 (histone deacetylase RPD3): marker via orthology, IEA based on HDAC1 (Hsa), HDAC2 (Hsa)
- TEP1 (putative phosphatidylinositol-3,4,5-trisphosphate 3-phosphatase): implicated via orthology, IEA based on PTEN (Hsa) | marker via orthology, IEA based on PTEN (Hsa)

Further genes annotated to more specific terms (44):
PIN3, BET1, CLB3, MLH1, MCD1, CCC2, RNR4, POL3, NMA111, MSH3, TMA108, CLB5, SCH9, SNU114, CTS2, MSH6, MRE11, PKC1, MCM4, HOS2, STP22, LSB1, ENO1, MIH1, CLB4,
CLB2, ERR2, RNR2, MEC1, PGM2, POL2, ERR3, MLH3, TEL1, CLB6, ERR1, SNT1, HSH155, ENO2, CLB1, SFT1, DUN1, IPL1, PGM1

Disease: endometrial disease
A uterine disease that is located in the endometrium.
Identifier: DOID:1005
Synonyms: endometrial diseases
Parent terms: is a uterine disease
Child terms with annotated genes: endometrial hyperplasia (1); Endometrial Neoplasms (51)
